microRNA set: sphingolipid delta-4 desaturase activity (GO:0042284)
Species: Homo sapiens
Database: miEAA, GO Annotations indirect mature

microRNAs (65):
hsa-let-7a-5p, hsa-miR-106a-5p, hsa-miR-106b-5p, hsa-miR-1224-3p, hsa-miR-125a-3p, hsa-miR-142-5p, hsa-miR-150-5p, hsa-miR-155-5p, hsa-miR-17-5p, hsa-miR-186-3p, hsa-miR-190a-3p, hsa-miR-192-5p, hsa-miR-193b-5p, hsa-miR-19b-3p, hsa-miR-20a-5p, hsa-miR-20b-5p, hsa-miR-212-5p, hsa-miR-215-5p, hsa-miR-302a-3p, hsa-miR-302b-3p, hsa-miR-302c-3p, hsa-miR-302d-3p, hsa-miR-302e, hsa-miR-3170, hsa-miR-3187-3p,
hsa-miR-340-5p, hsa-miR-34a-5p, hsa-miR-3606-5p, hsa-miR-3663-5p, hsa-miR-372-3p, hsa-miR-373-3p, hsa-miR-378a-5p, hsa-miR-3934-5p, hsa-miR-411-5p, hsa-miR-4435, hsa-miR-4662a-3p, hsa-miR-4701-5p, hsa-miR-4755-3p, hsa-miR-4757-5p, hsa-miR-519d-3p, hsa-miR-520a-3p, hsa-miR-520b-3p, hsa-miR-520c-3p, hsa-miR-520d-3p, hsa-miR-520e-3p, hsa-miR-520g-3p, hsa-miR-520h, hsa-miR-526b-3p, hsa-miR-548s, hsa-miR-5590-3p,
hsa-miR-588, hsa-miR-640, hsa-miR-6744-3p, hsa-miR-6778-3p, hsa-miR-6790-3p, hsa-miR-6813-3p, hsa-miR-6821-3p, hsa-miR-6832-5p, hsa-miR-6843-3p, hsa-miR-6848-3p, hsa-miR-6855-5p, hsa-miR-6878-3p, hsa-miR-6890-5p, hsa-miR-764, hsa-miR-93-5p
